Gallbladder Disease 1
Mus musculus, Alliance of Genome Resources disease annotations

Identifier: DOID:9004618
Synonyms: CHOLELITHIASIS, LOW PHOSPHOLIPID-ASSOCIATED; GBD1; LPAC
Parent terms: is a gallbladder disease; is a Gallstones
Evidence codes: IEA electronic annotation; TAS traceable author statement

Associated genes (3):
- Abcb4 (ATP-binding cassette, sub-family B member 4): implicated, TAS (Abcb4<tm1Bor>) PMID:14752830
- Pot1a (protection of telomeres 1A): marker via orthology, IEA based on POT1 (Hsa)
- Pot1b (protection of telomeres 1B): marker via orthology, IEA based on POT1 (Hsa)
